negative regulation of cardiac muscle hypertrophy in response to stress
Rattus norvegicus, Gene Ontology annotations

Any process that stops, prevents or reduces the frequency, rate or extent of cardiac muscle hypertrophy in response to stress.

Identifier: GO:1903243
Synonyms: down regulation of cardiac muscle hypertrophy in response to stress; down-regulation of cardiac muscle hypertrophy in response to stress; downregulation of cardiac muscle hypertrophy in response to stress
Parent terms: is a negative regulation of cardiac muscle hypertrophy; is a negative regulation of cardiac muscle adaptation; is a regulation of cardiac muscle hypertrophy in response to stress
Regulates: negatively regulates cardiac muscle hypertrophy in response to stress
Aspect: biological process
Evidence codes: IDA direct assay; IEA electronic annotation; IGI genetic interaction; IMP mutant phenotype; ISO sequence orthology; ISS sequence or structural similarity

Genes annotated directly (7):
- Atp2b4 (ATPase plasma membrane Ca2+ transporting 4): involved in, IEA; ISO
- Errfi1 (ERBB receptor feedback inhibitor 1): involved in, IDA PMID:19204184
- Foxo1 (forkhead box O1): involved in, IMP PMID:26436652
- Lmna (lamin A/C): involved in, ISS; ISO
- Mlip (muscular LMNA-interacting protein): involved in, ISO
- Pparg (peroxisome proliferator-activated receptor gamma): acts upstream of or within, IDA (occurs in right ventricle myocardium; part of cellular response to hypoxia) PMID:29695452
- Smad3 (SMAD family member 3): involved in, IGI with RNAcentral:URS0000554A4F_10116 (occurs in heart right ventricle) PMID:27038547
